Curated Gene Ontology annotations of one organism
Evidence codes: EXP inferred from experiment

extracellular region (cellular component, GO:0005576)
- P68413 (Short neurotoxin 1): located in, EXP PMID:6615431

Organism: Hydrophis ornatus
